positive regulation of centriole elongation
Gallus gallus, Gene Ontology annotations

Any process that activates or increases the frequency, rate or extent of centriole elongation.

Identifier: GO:1903724
Synonyms: up regulation of centriole elongation; up-regulation of centriole elongation; upregulation of centriole elongation
Parent terms: is a positive regulation of centriole replication; is a regulation of centriole elongation
Regulates: positively regulates centriole elongation
Aspect: biological process
Evidence codes: IEA electronic annotation

Genes annotated directly (3):
- CENPJ (centromere protein J): involved in, IEA
- VPS4B (vacuolar protein sorting 4 homolog B): involved in, IEA
- POC1B (POC1 centriolar protein B): involved in, IEA
